Organism: Homo sapiens
Source: Enrichr library Rummagene transcription factors
Set type: gene sets mined from supplementary tables of open-access papers
Resource: https://rummagene.com/

Genes (12):
- CCNB1 (cyclin B1)
- CDK2 (cyclin dependent kinase 2)
- CDK4 (cyclin dependent kinase 4)
- EIF4E (eukaryotic translation initiation factor 4E)
- FANCD2 (FA complementation group D2)
- JUNB (JunB proto-oncogene, AP-1 transcription factor subunit)
- MAP3K7 (mitogen-activated protein kinase kinase kinase 7)
- MAX (MYC associated transcriptional regulator X)
- PCNA (proliferating cell nuclear antigen)
- PIK3R1 (phosphoinositide-3-kinase regulatory subunit 1)
- RB1 (RB transcriptional corepressor 1)
- SKP1 (S-phase kinase associated protein 1)

Gene list: PMC6062514-41523 2018 70 MOESM1 ESM.xlsx-Suppl Table S2 Pathways-NR3C1 NR3C1
Study: PMC6062514
